# RP11-16E12.2

Organism: Homo sapiens
Source: miEAA, NPInter mature

microRNAs (20):
hsa-miR-874-3p, hsa-miR-4306, hsa-miR-452-3p, hsa-miR-346, hsa-miR-490-3p, hsa-miR-3139, hsa-miR-4644, hsa-miR-188-3p, hsa-miR-214-5p, hsa-miR-4676-3p, hsa-miR-1197, hsa-miR-185-3p, hsa-miR-6893-3p, hsa-miR-423-5p, hsa-miR-339-5p, hsa-miR-6866-3p, hsa-miR-4458, hsa-miR-370-3p, hsa-miR-892c-3p, hsa-miR-299-3p
